Disease: transient neonatal diabetes mellitus 3
Species: Rattus norvegicus
Database: Rat Genome Database disease ontology annotations
Description: A transient neonatal diabetes mellitus that has material basis in heterozygous mutation in the KCNJ11 gene on chromosome 11p15.
Identifier: DOID:0061172
Synonyms: TNDM3
Parent terms: is a autosomal dominant disease; is a transient neonatal diabetes mellitus
Evidence codes: ISO sequence orthology

Genes annotated directly (1):
- Kcnj11 (potassium inwardly-rectifying channel, subfamily J, member 11): ISO from CTD; ISO from OMIM; ISO from ClinVar PMID:10559219
